Transcription factor: SSB (small RNA binding exonuclease protection factor La)
Species: Homo sapiens
Database: TFLink, small- and large-scale evidence

Targets (4):
- APEX1 (apurinic/apyrimidinic endodeoxyribonuclease 1)
- XIAP (X-linked inhibitor of apoptosis)
- LAMB1 (laminin subunit beta 1)
- HAP1 (huntingtin associated protein 1)
